Organism: Mus musculus
Source: Gene Ontology annotations
Aspect: molecular function
Evidence codes: IBA biological aspect of ancestor; IEA electronic annotation; ISO sequence orthology; ISS sequence or structural similarity; TAS traceable author statement

Genes annotated directly (2):
- Tfr2: enables, TAS PMID:10681454; IEA; IBA; ISO
- Tfrc: enables, TAS PMID:10192390; IEA; ISS; IBA; 1 more

GO term: transferrin receptor activity
Combining selectively with transferrin, and delivering transferrin into the cell via endocytosis. Transferrin is a major iron carrier protein in vertebrates.
Identifier: GO:0004998
Parent terms: is a cargo receptor activity
